Organism: Bos taurus
Source: Gene Ontology annotations
Aspect: molecular function
Evidence codes: IBA biological aspect of ancestor

Genes annotated directly (1):
- CCR7: enables, IBA

GO term: chemokine (C-C motif) ligand 19 binding
Binding to chemokine (C-C motif) ligand 19.
Identifier: GO:0035757
Synonyms: CCL19 binding
Parent terms: is a C-C chemokine binding
